Relations of Homo sapiens PIGO in MSigDB transcription factor motif sets, through Pathway Commons

PIGO has its expression controlled by ELK1; GABPA; GABPB2; GTF3A; MAZ.